Organism: Homo sapiens
Source: KEA3, STRING library
Content: functional partners from STRING

Associated proteins (699):
GTSE1, RAD18, TNS3, USP44, FEN1, PRR11, F9, CHAF1A, MON2, HACD3, DIAPH3, FLI1, CENPA, RAD51AP1, PHLPP1, PIGL, CIT, NTAQ1, TSGA10, LMNA, PCNT, RABGGTB, LRBA, CPAP, INPP5B,
NEK2, PRMT5, DNAJC6, EEF1AKMT3, RASD1, DEPDC1B, DYNC1I2, BARD1, TMEM245, RMI1, PPP1CB, LRRN1, PHAF1, RASSF10, CHEK1, NSD2, NET1, TRIP13, AURKA, PIGQ, A1BG-AS1, PPA1, SIRT6, TAP2, CNTNAP5,
MINK1, ARHGEF3, FASTKD5, SBK1, CIP2A, ANTXR1, FEM1B, DUSP1, RBPMS2, TPTE2, WDFY2, HUWE1, PPP3CC, SPDL1, AURKC, CBX2, WDR4, PPP1R14C, RPP25, KIF4B, SAMD4B, GCNA, CUL4A, PPP1R14A, CENPF,
WDR20, PTPN4, CD46, NEIL3, RAD54L, PNPLA8, SACK1D, THPO, SHISA6, DUSP21, BUB3, SMC4, PRKCI, DSTYK, CHEK2, TIPE1, TPGS2, RTN2, H1-0, ATAD2, REM2, WDHD1, PPP2CB, ENSA, SERPINB10,
RFC4, KIF19, TMEM201, NUP107, OIP5, BUB1B, CDCA2, UBE2C, DUSP8, PPEF1, B3GLCT, TANK, LIN9, LRR1, MYBL2, ORC1, CCNB1, ARHGEF12, HACD1, CDC14B, MIS18BP1, ORC2, URGCP, SUCLG1, CHIA,
KIF18B, DDX21, YWHAZ, PPP1R3B, NUP153, PLK3, SKA3, CAP2, MED29, DPY19L1, TNS4, CDCA5, DUSP15, COPZ1, BRCA1, RBL1, MCM2, NDC1, CDK2, PCDH1, TOP2A, MBP, CTDP1, SLC33A2, CENPQ,
ARPP21, TTF2, C14orf93, MDC1, ACVRL1, CENPH, STIL, DCTN1, FEM1A, SIRT7, NFIL3, EPHA10, MOB2, NRBP2, RRM2, PPP3CA, CENPK, RHNO1, SLC25A3, AMN1, MRPS14, E2F4, EEF2, DUSP2, SGO1,
STYXL2, PPP2R5C, TPTE, MCMBP, KLHL29, VRK1, EXO1, FGA, GIN1, OTUD4, SLC1A5, RHEBL1, DEPDC1, SCN10A, G0S2, CEP55, RBM8A, CWH43, LMTK3, ASPM, KPNB1, STRADA, LCMT1, RFX3, CDK16,
CAPZA1, PPP2R2A, HACD2, MMS22L, PI4K2B, CENPU, ERBB3, TMEM79, LMF2, MKI67, SSH3, DUSP10, MPRIP, KNSTRN, FBXO43, DEMA1, PTPN5, SEC61G, KIF15, SNX11, PTPA, SLC33A1, POLQ, REC8, UBN2,
PPP2R5A, E2F7, SET, CYCS, PCNA, SKP2, LRRC8A, PKHD1L1, KNL1, GLT1D1, RFC5, PPP1R37, PARS2, CHAF1B, ZBED4, H2AZ2, KIF4A, CENPN, CSNK1G3, ZWINT, AP1M1, LMNB1, STK38L, GMNN, ZNF134,
TACC3, KIF23, MKRN1, RFC3, NAALADL2, RAD21, KIF11, SSH1, NT5C3B, TMEM220, ANKRD2, TNS2, DONSON, TNS1, CSF2RA, FGB, PPP2R5D, STAG2, CCNA1, CDC25B, MOGS, CCNB2, CKS2, ST7L, PPME1,
UCHL5, TOPBP1, ERCC6L, DLGAP5, ATM, CFI, E2F6, PTP4A3, ARHGAP11A, STRN3, MCM6, CKS1B, DNAJC9, ADAT2, WEE2, KIFC1, KIF2A, LIN54, DPY19L2, TK1, PPP2R5B, NUDT9, GOSR1, CHTF18, SASS6,
NSD3, DUSP9, UQCC5, ACBD5, TMF1, E2F1, SUGP2, PARPBP, HPN, MPL, FAHD1, JMJD1C, TAOK1, STK39, ALDH18A1, BTBD6, PRMT6, WEE1, ADPGK, E2F8, MAST2, DNM3, CCNA2, CROCC, TUBGCP5,
DUSP7, CDCA8, SUSD6, HMGB2, SGO2, KIF14, PLK5, HIPK3, RACGAP1, PPA2, PPP2R2B, CDK4, BOD1, DEPDC5, DUSP23, ZP3, ADAR, PPP2R3A, STRN4, CDC25A, BAMBI, NUF2, HJURP, GALNS, TIMELESS,
KIF2C, FOXM1, PPP2R2C, MARCHF2, NUP155, MARCHF3, MAP7, POMZP3, VRK2, TPCN2, DYNC2I2, DGKK, PRIM1, G2E3, HASPIN, DDIAS, CDC14A, KIF20B, PPP2R3B, CLSPN, DUSP3, BSN, RCC1, PSMC3, TIMM22,
PRKAB1, ATG4C, MTFR2, PPP1R12A, TCEAL1, YWHAQ, RAD51, XPO1, ARHGAP11B, APEX2, TAOK3, PTPDC1, PMAIP1, BCL9, PPP5C, CSPG5, CCNF, DUSP4, BUB1, DBF4, ATAD5, PLK4, CDT1, MCM3, NBEAL1,
MSH6, ITGA2B, CDC45, MCM8, CDK1, DUSP6, ICMT, NEDD1, SMIM12, SLFN5, ESAM, FBXO9, INS, APEX1, ECT2, PCLAF, NEK9, SLC26A9, ABCC8, MCM5, ANAPC10, DRC8, ANP32A, ZP1, CPA5,
RNF145, PPP2R1A, MAPRE2, MCM10, TOP1MT, OSER1, SRPK1, PPP1R12B, KCNJ11, CDK18, COMMD7, ADAMTS13, UBE2T, PPM1A, DNAJC25, HAUS6, NCAPG2, PPP6C, C1GALT1, IPO7, ANGPTL2, CENPE, DPY19L3, PPP1R14D, SDF2L1,
RRM1, E2F3, UHRF1, PLA2G1B, KIF18A, CIMIP6, ITPKC, BORA, HACD4, PPP3CB, CUL2, WDR64, TRMT1, STYX, PTGR2, H2BC21, CCNB3, CDC6, TPCN1, LIG1, GPD2, DOP1B, RBM25, ATP7A, TRIM4,
KIF20A, E2F2, TMPO, DUSP26, TIMM17B, TCF19, CDC23, MSH2, CCNE2, TESK2, CCNJL, PIMREG, NEK3, DRC5, SLF1, ORC3, PPP2R1B, ANKRD26, MAST3, PPP4C, SHB, HMMR, NCAPG, CKAP2L, DERL2,
SDF2, DTL, SKA1, DDX6, DUSP16, PPP1R7, ATF7IP2, TPX2, MAD2L1, BRCA2, MYC, WAS, TNNI3, GAK, YME1L1, TCF7L2, LEPR, CKAP2, CAP1, C1GALT1C1, RPRD2, LRRFIP1, TDRD9, HSP90AA1, RYK,
DUSP18, TPPP2, ASF1B, YWHAB, TUBB1, IQGAP3, KNTC1, DUSP14, FANCD2, PPP1CC, MAST4, SWI5, POLE2, PBK, PDPR, PPP5D1P, NUTM2G, PGK1, PGM2, SPATA18, KIF22, DCUN1D4, AP1M2, HELLS, CDKN3,
PPP2R5E, CSNK1D, PLEKHA8, MYT1, PPP2R2D, PPP1CA, LRRC66, DCTN4, ABLIM3, CCNE1, RAD54B, STYXL1, PPP2CA, DHRS7, RHOT2, LEMD2, LSM14A, DUSP5, NUSAP1, NSD1, MELK, MCM4, MAS1L, PPP1R8, H2AX,
DSCC1, EZH2, POTED, DNA2, RPS6KA1, KPNA2, PPEF2, DUSP29, ANLN, TSSK4, DNAI2, CDC27, TICRR, LRCH4, BRIP1, CEP192, APIP, MAPRE3, MCM7, E2F5, MND1, ESPL1, PPP1R1B, MKLN1, NCAPD2,
C2CD5, PKIB, GALNT17, H3-7, SHTN1, DUSP13B, ARPP19, NCAPH, CEP85, PRKAB2, CUL1, EPM2A, SLC9A8, BIRC5, DUSP22, PLK1, TROAP, NADK, FANCI, VPS72, SLFN12L, GMFB, RPS3A, FBXO5, TIPIN,
ANKRD17, DCBLD2, SLC39A3, TIPRL, DPY19L4, RGS3, PTEN, CENPW, C7orf25, TLK2, SPAG5, CENPI, CABIN1, MARF1, PDSS1, TOP2B, MINDY4, FBXW7, UBN1, AURKB, LRRC32, NDC80, ASPSCR1, CHMP4B, STRN,
PKMYT1, PIGO, BICC1, BLM, NBEA, RGS18, CDC25C, MED26, NF1, DUSP28, INCENP, DUSP19, SAMD4A, PLA2G15, MAEL, YWHAE, DYNC1I1, FEM1C, PPM1D, SPC25, TSPAN11, TENT5B, DUSP12, AHCTF1, UBE3A,
TTLL6, TTK, PLK2, MGAM, ZWILCH, SHCBP1, POLA1, NBEAL2, SSH2, PLEKHA5, SMC2, POC1A, FGG, UNG, CDC7, SMOX, CDC20, RECQL4, ITSN2, PTTG1, FYB1, ESCO2, AK3, PRC1

Kinase: MASTL (microtubule associated serine/threonine kinase like)
